L-glutamine catabolic process
Drosophila melanogaster, Gene Ontology annotations

The chemical reactions and pathways resulting in the breakdown of L-glutamine.

Identifier: GO:0006543
Synonyms: glutamine breakdown; glutamine catabolism; glutamine degradation
Parent terms: is a L-glutamine metabolic process; is a amino acid catabolic process; is a proteinogenic amino acid catabolic process
Aspect: biological process
Evidence codes: IBA biological aspect of ancestor; ISS sequence or structural similarity

Genes annotated directly (1):
- GLS (Glutaminase): involved in, ISS; IBA
